Neutral endopeptidase (MME)
Therapeutic Target Database, clinical trial target

Gene: MME
Synonyms: Skin fibroblast elastase; SFE; Neutral endopeptidase 24.11; Neprilysin; NEP protein; Enkephalinase; EPN; Common acute lymphocytic leukemia antigen; CD10; CALLA; Atriopeptidase
Class: Peptidase
EC number: EC 3.4.24.11
Function: Biologically important in the destruction of opioid peptides such as Met- and Leu-enkephalins by cleavage of a Gly-Phe bond. Able to cleave angiotensin-1, angiotensin-2 and angiotensin 1-9. Involved in the degradation of atrial natriuretic factor (ANF). Displays UV-inducible elastase activity toward skin preelastic and elastic fibers. Thermolysin-like specificity, but is almost confined on acting on polypeptides of up to 30 amino acids.

Drugs by highest clinical status
Approved: LCZ696 (modulator)
Phase 3: Candoxatril (inhibitor)
Phase 2: Sampatrilat (modulator); SLV 306 (modulator); SLV-334 (modulator); VX-15 (inhibitor); Gallopamil (inhibitor)
Phase 1: Debio 0827 (inhibitor); CART-10 cells (car-t-cell-therapy); TD-0714 (inhibitor); CD10-CART (car-t-cell-therapy(dual specific)); Pfizer 4 (inhibitor); SLV-338 (modulator); GW-796406 (modulator)
Discontinued in Phase 2/3: Ilepatril (modulator)
Discontinued in Phase 2: Gemopatrilat (modulator); SCH-32615 (inhibitor); CGS-25462 (modulator); Sch-34826 (modulator); Fasidotril (modulator); SCH-42495 (inhibitor); M-100240 (modulator)
Discontinued in Phase 1: Candoxatrilat (inhibitor)
Terminated: CGS-26303 (inhibitor); SQ-28603 (modulator); CGS-26393 (modulator); BMS-182657 (modulator); Omapatrilat (modulator); GW-660511 (modulator); SQ-26332 (inhibitor); CGS-30440 (modulator); SCH-54470 (inhibitor)
Investigative: LBQ657 (inhibitor); 9-Mercaptomethyl-10-oxo-azecane-2-carboxylic acid (inhibitor); CGS-314447 (inhibitor); Thiorphan (inhibitor); fasidotrilat (inhibitor); RB-105 (modulator); Phosphoramidon (inhibitor); [2(R,S)-2-Sulfanylheptanoyl]-Phe-Ala (inhibitor); PMID18078750C1b (inhibitor)
